Gene list: IL6-AS1
Species: Homo sapiens
Database: Enrichr library lncHUB lncRNA Co-Expression
Set type: genes whose expression correlates most with the named gene across public RNA-seq samples
Resource: https://amp.pharm.mssm.edu/lnchub/

Genes (100):
ACKR1, ADAMTS1, ADAMTS4, AGER, ARID5A, ATF3, BATF3, C11orf96, C5AR1, CAV1, CAVIN1, CAVIN2, CCDC71L, CCL2, CCN1, CD93, CDC42EP2, CDH5, CDKN1A, CH25H, CHSY1, COL6A6, CREM, CRISPLD2, CSF3,
CSRNP1, CXCL2, CXCR1, DCUN1D3, DEPP1, DLC1, DUSP1, ECSCR, EMP1, EPAS1, EPO, FAM110D, FAM180A, FCN3, FPR1, FPR2, GADD45B, GEM, GPR183, GRK5, HAS1, HBEGF, ICAM1, IL4R, IL6,
IL7R, ITPKC, ITPRIP, JUNB, KDM6B, KLF10, LIF, LILRA5, LMCD1, LOXL2, LRRC32, MAFF, MAP3K8, MCL1, MEDAG, MMP19, MYADM, NAMPT, NFIL3, NFKBIA, NR4A3, OSM, OSMR, PALM2AKAP2, PIM1,
PINX1, PLAUR, PLK3, PPP1R15A, PRXL2C, RGS2, RND1, RNF122, S1PR1, SAMSN1, SELE, SELP, SERTAD1, SFTPC, SGMS2, SIK1, SNAI1, SOCS3, SOX7, STX11, THBD, THBS1, TNFAIP3, TUBB6, ZFP36
